# V4L.p

Organism: Caenorhabditis elegans
Source: WormBase anatomy annotations

post-embryonic cell of pedigree V4L.p

Genes expressed here (3):
- elt-1 (GATA-type domain-containing protein;Transcription factor elt-1): WBPaper00053295
- mcm-4 (DNA replication licensing factor mcm-4): WBPaper00037904
- pop-1 (Protein pop-1): WBPaper00004579

Identifier: WBbt:0007432
Parent terms: is a post-embryonic cell
